Organism: Homo sapiens
Source: ChEA3, Enrichr query co-occurrence library
Content: the 300 genes that most often appear with the factor in gene lists submitted for enrichment analysis

Co-occurring genes (298):
HHAT, NCOR2, RNASE12, NCOA3, PXDN, KDM6B, ARID1A, BCL9L, ANKRD11, GSE1, ARID1B, DNMT3A, TRIO, TCF7L2, PLEC, BHLHE40, CHD6, ZMIZ1, FOXP1, HOOK2, NUAK1, SRCAP, AHNAK, TNRC18, TRAF3,
CIC, MED13L, ABR, LRIG1, SRRM2, NFIC, DOT1L, ATP1B1, RERE, ZFHX3, JUP, HOOK1, MRTFA, CREBBP, SMARCA4, CTDSP2, TNRC6B, ANK2, NAV2, CELSR1, EGR1, ECE1, C1D, BCL11A, CHD2,
NFIX, TNS1, HSPG2, DDIT4, KDM5B, MYH10, NFIA, NOTCH1, KDM4B, KMT2C, KMT2B, JUN, DDR2, EP300, SRGAP3, PRR12, PTPRF, FGFR1, PKN1, CXXC5, IRF2BPL, TTYH3, IRS2, DPYSL2, FASN,
NAV1, ZFP36L1, RARA, MYO9B, CHD3, AGRN, LTBP4, POGZ, PTP4A3, TLE3, PHF2, ZBTB7A, SPEN, CACNA1A, COL1A1, IQSEC1, MYH9, CDKN1A, TBL1XR1, ARHGEF17, BAHCC1, SSBP3, CDC42BPB, PIK3R1, LMNA,
EPHA2, ATN1, TCF7L1, FLNB, RGMA, JUNB, ID3, MYO18A, SMIM29, SH3PXD2A, MEF2D, PDPK1, TNS3, SYNPO, ARID5B, SLC2A1, ANK1, KLF13, ZMYND8, CSNK1E, BAIAP2, PTEN, ASH1L, DAB2IP, ITM2C,
NFIB, LAMA5, GIGYF1, ADNP, RREB1, FOXK1, TRIM8, ATP2B4, SMAD3, KMT2E, AXL, ZFP36L2, DLEC1, PGAP3, FOXO1, CUX1, IGF1R, DUSP12, FOSL2, PHLDB1, BCAR1, IRF2BP2, AGAP1, WASF2, ZYX,
COBL, SERPINB8, PRRC2B, FSCN1, BTG2, HSPB1, MIDN, ULK1, AUTS2, PBX1, BCL6, GSN, MACF1, MTSS1, STXBP1, SETD5, RFX7, AURKB, FOS, PLXND1, DLGAP4, EPHB2, INF2, SCARA3, HIVEP3,
ATP1A1, WDFY3, SIPA1L3, SVIL, PLPP3, COL5A1, TINAGL1, PLPPR3, ERRFI1, CASZ1, DUSP6, PLXNA1, CCND1, BAZ2A, COL18A1, ABLIM1, DBN1, PRRC2A, THBS1, PITPNM2, FOXO3, PTPRS, JUND, CHD4, MTCL1,
NECTIN1, CELSR2, ERBIN, PLXNB2, PIGU, RHOB, JADE2, ARHGAP5, SLC9A1, RAP1GAP, DYRK1A, TXNIP, RUSC2, DNPEP, SULF2, TNK2, KMT5B, POLR1G, AGAP2, PRKCA, ZBTB20, ACTN1, METAP1, CROCC, LASP1,
PLXNA2, TSC22D1, ATXN1, ADCY9, NDRG1, GADD45B, BCR, ADGRL1, MNT, RXRA, ABCA2, FOXP4, PHF21A, CLIP2, SMAD7, SPEG, AKAP12, LRP5, NCOA6, ARHGAP23, ID2, PIEZO1, SRC, MELTF, CLSTN1,
CADM1, AGO2, SPTBN1, PRKCSH, SDC3, SREBF1, ARHGEF2, ACTB, KLF6, DST, GADD45A, CHD7, MN1, ZBTB16, DIP2A, PKD1, MTSS2, PCOLCE, KHSRP, EPAS1, SETD1B, SGK1, HDAC5, MYC, FKBP5,
GDF15, RALGDS, SPSB1, NRP1, SEMA4B, BRSK2, NR1D1, NRXN2, SHB, ARHGEF10L, JPH3, LFNG, DHRS3, VGLL4, ANK3, PLEKHG5, CCND2, ENC1, KIF21B, EP400, NELL2, PIK3C2B, MLF2

Transcription factor: AHDC1 (AT-hook DNA binding motif containing 1)
